Organism: Mus musculus
Source: TFLink, small-scale evidence

Targets (3):
- Cdkn1a (cyclin dependent kinase inhibitor 1A): inferred by curator [TRRUST]; PMID 29087512, 20368352
- Sp7 (Sp7 transcription factor 7): inferred by curator [TRRUST]; PMID 29087512, 16644862
- Trp53 (transformation related protein 53): inferred by curator [TRRUST]; PMID 14752509, 29087512, 18171989

Transcription factor: Atm (ataxia telangiectasia mutated)
